Organism: Nakaseomyces glabratus CBS 138
Source: Candida Genome Database phenotype annotations

Genes whose perturbation gives this phenotype (1):
- STE20 (mitogen-activated protein kinase kinase kinase kinase STE20): null, haploid, classical genetics, hypertonic stress conditions at 30 deg PMID:15164359

Phenotype: hyperosmotic stress resistance: decreased (D-glucitol)
Parent terms: is a hyperosmotic stress resistance: decreased
